Organism: Homo sapiens
Source: DISEASES (Jensen lab), experiments channel; confidence from 1 to 5
Further genes annotated only to more specific terms: 560

Genes annotated directly: confidence 1, TIGA (14):
AUTS2, BCL6, GALNT17, HLA-DOB, OR10Q1, OR10W1, OR1S1, OR1S2, OR5B17, OR9Q2, PSMB8, PSMB9, TAP1, TAP2

Term: lymphoma
A hematologic cancer that affects lymphocytes that reside in the lymphatic system and in blood-forming organs.
Identifier: DOID:0060058
Synonyms: germinoblastic sarcoma; germinoblastic sarcomas; germinoblastoma; germinoblastomas; lymphoid cancer; lymphomas
Parent terms: is a lymphatic system cancer; is a lymphoproliferative syndrome; is a hematologic cancer; is a Neoplasms by Histologic Type
Child terms with annotated genes: non-Hodgkin lymphoma (203); B-cell acute lymphoblastic leukemia (33); lymphoid leukemia (206); chronic lymphocytic leukemia (150); Hodgkin's lymphoma (245)
